detection of cell density
Mus musculus, Gene Ontology annotations

The series of events in which information about the density of cells in a population is received and converted into a molecular signal.

Identifier: GO:0060245
Parent terms: is a detection of biotic stimulus
Child terms with annotated genes: contact inhibition (12)
Aspect: biological process
Evidence codes: IMP mutant phenotype

Genes annotated directly (1):
- Atf2 (activating transcription factor 2): involved in, IMP (part of apoptotic process) PMID:17189429

Further genes annotated to more specific terms (12):
Ahr, Cdhr2, Dach1, Fap, Lats2, Nf2, Pak1, Smo, Srpx, Stk3, Tspo, Ywhab
